Compound: 4-PHENYLAMINO-[1,2]NAPHTHOQUINONE
Species: Homo sapiens
Database: DGIdb

Targets (18):
- SMAD3 (SMAD family member 3): DTC
- POLI (DNA polymerase iota): DTC
- CASP3 (caspase 3): DTC
- USP1 (ubiquitin specific peptidase 1): DTC
- EHMT2 (euchromatic histone lysine methyltransferase 2): DTC
- NFE2L2 (NFE2 like bZIP transcription factor 2): DTC
- UBA2 (ubiquitin like modifier activating enzyme 2): DTC
- ATM (ATM serine/threonine kinase): DTC
- HTT (huntingtin): DTC
- APAF1 (apoptotic peptidase activating factor 1): DTC
- SENP6 (SUMO specific peptidase 6): DTC
- SAE1 (SUMO1 activating enzyme subunit 1): DTC
- NPSR1 (neuropeptide S receptor 1): DTC
- GMNN (geminin DNA replication inhibitor): DTC
- SENP7 (SUMO specific peptidase 7): DTC
- ATAD5 (ATPase family AAA domain containing 5): DTC
- SENP8 (SUMO peptidase family member, NEDD8 specific): DTC
- ATXN2 (ataxin 2): DTC
